Organism: Mus musculus
Source: ChIP-Atlas target genes
Method: ChIP-seq peaks within 1 kb of the transcription start site, averaged over public experiments; at most 1,000 genes are listed

Genes ranked by mean peak score (1000):
Spata31e2, Pdcd5, Itpripl1, Chadl, Cbfa2t2, Strbp, Rhbg, Paip1, Jph3, Slc38a1, Fcgrt, Tagln3, Ptp4a3, Prss38, Tfdp1, Septin8, Rnf223, Elmo2, Alpl, Aifm2, Map1a, Dvl3, Gpihbp1, Mpl, Plpp7,
Hdhd5, Mov10, Galnt3, Prkar1b, Adgrg5, Srebf1, Sgsm2, Nup133, Mtg1, Rit1, Ifngr1, Arhgap39, Inafm2, Grap2, Spaca9, Ak8, Crocc, Szrd1, Triobp, Prrc2b, Jdp2, Alad, Tbca, Necab2, Htra2,
Zfp385a, Chd9, Slc25a38, Abcg4, Frmd4a, Prr5, Med10, Klk11, Syde1, Krt79, Sfr1, 1700018B08Rik, Gnas, Ifnar2, Fam53a, Ca9, Mgrn1, Tm9sf1, Ccdc8, Tox2, H1f0, Zc3h7b, Nnt, Rufy2, Mmaa,
Bdp1, Fbxo24, Usp42, Pdx1, Sec14l3, Cnbp, Tamalin, Upk2, Mag, Adarb1, Mthfd1l, Memo1, Golga1, Ubtd2, Pemt, Nfe2, Slc38a7, Ctnnbip1, Rbfox2, Rab21, Arhgap8, Ggt7, Armh3, Plec, Lhx2,
Mta3, Hsd17b14, Lig3, Zfp143, Rasa3, Spryd3, Mfn2, Pisd, Atp2b1, Mei1, Sapcd2, Pacsin1, Sp140, Mettl23, Crtc3, Ikzf4, Trappc9, Ccm2, Zfp334, Tmem101, Pde6d, Msrb3, Cops7b, Tlk2, Sap25,
Cep85l, Tbc1d16, Dand5, Ccdc40, Asf1b, Hexb, Zhx1, Slc6a12, Cela1, Prtg, Dysf, Agmat, D030056L22Rik, Nfkb2, Jmy, Grifin, Hdac7, Ep300, Aacs, Slc51a, Rsf1, Bbs10, Aamdc, Zc3h8, Tinagl1,
Rbp4, Ftcd, U2af1, Hspbp1, Zfp780b, Vars2, Celf3, Mdm4, Rapgef3, Twf1, Srrm1, Slc7a6, Misp, Hat1, Krtap10-31, Lsm1, Bag4, Aggf1, Ubiad1, Tbx1, Olfml3, Htt, Krt4, Lztfl1, Dffb,
Cep104, Nlrp1a, Map3k2, Camta1, Tor1a, Spata22, Rbck1, Cdc25a, Odf2, Zfp978, Mxra8, Lin9, H1f7, Krtap2-20, Btbd17, Lmbr1l, Lcat, Grip1, Dclk1, Utp15, Fbxo25, Ankra2, Gdf7, Adad2, Casd1,
Spdef, Rpl11, R3hdml, Rimbp3, Kcns1, Atp5mc3, Adgrg1, Zbtb40, Osbp2, Nkiras2, Mturn, Mrto4, Fnbp1, Emc1, Rsph1, Myo18a, Hif3a, Chd5, Btrc, Zfp868, Braf, Otop2, Prkar1a, Mief1, Mapkap1,
Ifitm7, Clec18a, Bmerb1, Ttyh3, Tmem184a, Ndst1, Hace1, Gm13889, Dusp28, Tmem43, Mindy4, Cyp2w1, Chchd4, 5031439G07Rik, Sowahc, Septin10, Rgs9bp, Grk6, Eml1, Ankrd27, Tmem217, Tbc1d22b, Lamb2, Clasp1, Btf3,
Spats2, Gpsm2, C1ql1, Snx3, Slco2b1, Fbh1, Atp6v1f, Ankrd16, Adnp2, Tra2b, Slc45a4, Ergic1, Ap1g1, Rara, Plxnc1, Plbd2, Arih2, Pcnx1, Enc1, Amz2, Vcf1, Mtnap1, Polk, Hnrnpc, Cyp2d22,
Col4a2, Col4a1, Cert1, Wdtc1, Stk24, Smc4, Pdap1, Ift80, Bud31, Ltbr, Iqgap2, Pan3, Tma16, Sde2, Mblac1, Letmd1, Cpsf4l, Wiz, Fzd2, 1700030J22Rik, Tmprss6, Hipk2, Herc4, Nr1h3, Fubp3,
Eif4ebp1, Stmp1, Supt6, Sdf2, Pitpna, Atf1, Aebp2, Slc61a1, Kctd17, Zc3hav1l, Ppp1r9a, Mlycd, Ago2, Rpl36, Kcnab2, Src, Siglec1, Rab4a, Opa1, Mapk12, Rfc1, Pde2a, Far1, Cep131, Brsk1,
Sspn, Ctbp1, Avl9, Tigd5, Stam, Eef1d, Drg2, Arglu1, H2ax, Cdc42ep4, Tspan32, Rac2, Psmd11, Begain, Tnfrsf25, Rtn2, Raf1, Iqcb1, Eaf2, 1700013G24Rik, Krt80, Hnrnph3, Cuedc2, Cda, Ubr5,
Erich1, Zc3hav1, Slc5a11, Nfe2l1, Gpr146, Cfdp1, Cenph, Qtrt2, Ffar2, Cltb, Ccdc191, Npepps, Gosr2, Xpnpep3, St13, Rhot1, Ncbp3, Flad1, Cnrip1, Cers5, Actr3b, Vwa3b, Tex19.2, Stk3, Rida,
Pop1, Fbxo42, Cpq, Zfp593, Wwc2, Stam2, Sar1b, Hnrnpul2, Gm30191, Fancg, Etv3, Zp3, Pelp1, H1f10, Cttnbp2nl, Syne3, Ptk7, Ppp1r12a, Hibadh, Dis3l2, Arap1, Tulp2, Osgin1, Mdfi, Hdhd3,
Gpr37l1, Cacna1g, Tef, Srrm2, Psmd1, Kcng4, Acsl6, Tmem183a, Spock2, Hdlbp, Epo, Cdhr2, Yipf4, Vps51, Trappc2l, Slc44a1, Galns, Dapk1, Bhlhb9, Lss, Gnai3, Cstad, Camk2a, Tmem131, Smarcd2,
Rrp15, Dlc1, Cbfa2t3, Arhgef10, Usp51, Ssbp2, Spi1, S100a10, Nfe2l2, Dennd1a, Sp140l2, Tssk6, Stk40, Ndufa13, Myo15a, Krtap2-4, Gspt1, Emid1, Batf3, Abl1, Slc35f3, Slc16a1, Letm2, Klhl38, Garin1b,
1700066M21Rik, Grid2ip, Fam89a, Zfp1007, Zfp579, Utp18, Sipa1l3, Ralb, Ptbp1, Mbtd1, Map4k1, Gtf2h2, Eif3k, Ccz1, Camsap3, Calhm2, Agpat3, Tnfsfm13, Tnfsf12, Rps6ka1, Pla2g5, Itga9, Gpatch8, Cnot8, Cibar1,
Cep350, Zfp706, Irag2, Itm2c, Eef2k, Dicer1, Cplane1, Camta2, Arhgef2, Zfp60, Tet2, Tada3, Pgap2, Krr1, Arpc4, Arl14ep, Zranb3, R3hdm1, Mettl8, Map3k6, Tmem271rt, Dcaf17, Zfp738, Ttc33, Syne4,
H2-DMb2, Rnf228, Chic2, Cdk7, Pcbp2, Nxf1, Mxd3, Mettl9, Klk5, Klhdc8b, Ireb2, Has3, Ccdc71, Mpo, Gatd3a, Alkbh5, Sp140l1, Zdhhc17, Pofut1, Plagl2, Gm32856, Slc33a1, Rab5b, Por, Phox2a,
Pheta2, Pex14, Kcnh2, Kansl3, Ss18, Socs7, Rc3h2, Klhdc7a, Zbtb26, Rabgap1, Pik3r1, Echdc3, Bri3, Tgfbrap1, Sh3bp2, Msi1, Meikin, Dcp1a, Arhgef19, AI597479, Ripor1, Pacc1, Kifc3, Il17rc, Zfp831,
Zdhhc2, Tmem222, Thap3, Tatdn3, Taf7l2, Spata25, Ptpn11, Nsl1, Hspa4l, Gramd1b, Gfi1b, Ddx56, Cyba, Tollip, Tlcd3a, Ing1, Drc8, Ccdc93, Ptpre, Klhdc2, Cenpm, Spry4, Slc66a1, Mfap2, Cers4,
Akr7a5, Abcb10, Zfp771, Trap1, Large1, Hhatl, Brd1, Arhgap33, Tet3, Snrpa1, Npr2, Nfat5, Dennd6b, Arl15, Anapc5, Rusc1, Palb2, Gdf5, Dctn5, Aldh9a1, Snapin, Plin3, Pfn2, Get4, E2f1,
Trim63, Septin5, Rnls, Ptx3, Klhl7, Egfl8, Cux1, Creld1, Cdh22, Zfp408, Syne2, Prune2, Odf2l, Ndufs4, Hmgcr, Krtap10-35, Cdan1, C030006K11Rik, Atg9b, Usp47, Ttc16, Tlr5, Stat5b, Sgk2, Enpp5,
Cldn23, Arpin, 2300009A05Rik, Pou6f1, Nrsn2, Dlgap4, Dipk1b, Ddhd2, Bcl2l1, Ammecr1, Tmed4, Ptcd2, Prpf40b, Pou2f1, Mrps27, Gosr1, Dse, Atp6v0c, Xpo6, Ubap2l, Syt6, Pde7a, Mrpl30, Mitd1, Insr,
Ltap1, Wasl, Ube2g2, Lrp1, Kmt2d, Etnk1, Sit1, Shisa5, Prkd2, Kdm1a, Sack1h, Degs1, Cep250, Cdk1, B3gnt3, Zfp740, Prkaca, Plpbp, Lsm12, Fh1, Cdc16, Srek1, Sdccag8, Il6ra, Cep170,
Cd47, Asap1, Ahcyl2, Nfkbiz, Ndufaf1, Lrrn4cl, Helz, Akap12, Abcg3, Utp11, Sympk, Scn8a, Pir, Npcd, Ndel1, Foxa3, Eif1ax, Cbx6, Srebf2, Rps6kc1, Capn5, Ass1, Asphd2, Adcy7, Zmym4,
Ly75, Gopc, Cpeb4, Cdk8, Vamp4, Phlda1, Ern1, Desi2, Cox7a1, Akt2, Smc3, Timp2, Taco1, Gmps, Fam32a, D3Ertd751e, Cwc25, Cep70, Cdc42se2, Ube2d2a, Pcmt1, Lats1, Gm973, Gjd3, Erich6,
Vti1b, Socs3, Prrg2, Nphp4, Nosip, Man1c1, Krt8, Dr1, Cyb5r3, Vta1, Ubfd1, Phf13, Nsfl1c, Gucy1b1, Eif3d, Ears2, Dynll2, Ddx3x, Arpc1b, Zfand3, Serpini1, Pdcd10, Cs, Cebpb, Clmb,
Unc50, Pard3, Ndufa6, Hacd4, Coa5, Anks3, Adrm1, Acvr1b, Dnaaf8, Zkscan8, Ppp1r7, Pask, Krt78, Flvcr1, Crmp1, Atxn1l, Tspan13, Tor1aip2, Tor1aip1, Tex46, Ssc4d, Mapk8ip1, Kansl1, Atad2b, Zfp874b,
Smn1, Sirt2, Phf10, Nfkbib, Mks1, Larp4b, Hjurp, Fgfbp3, Fgf22, A730008H23Rik, Zkscan2, Sting1, Snx21, Phldb3, Lipo2, Dip2c, Chkb, Ube3a, Reep3, Eif5b, Dcaf5, Bspry, Sh3bp5l, Rbpms, Invs,
Erp44, Urgcp, Trpc4ap, Raet1e, Raet1a, Itgal, Dhodh, Arfgap3, Wnt1, Smg8, Scrt2, Pycr3, Kif3a, Il22ra1, Cacna1b, Bpifb1, Bmi1, Adck2, Syt14, Scai, Mtmr3, Kif2a, Hnrnpr, Gpr162, Adam10,
Lta4h, Lpin1, Golm2, Atp13a2, Arf3, Zfp358, Tmcc3, Tjp3, Pak2, Nrbp2, Ggt1, Fam149b, Ecd, Cnot2, Cenpu, Atp1b1, Alpk3, Tmem94, Tmem186, Tctn1, Pmm2, Plekhm2, Mllt10, Zfp64, Trmu,
Glrx3, Copz1, Cfap74, Zbtb4, Rab43, Rab34, Pbx2, Osbpl5, Mtmr10, Lrp6, Gphr, Bltp2, Tpsab1, Scaf4, Pkp3, Nsa2, Gfpt1, Gfm2, Ets2, Dhx32, Coq9, Ciapin1, Cat, Bcl2, Znfx1,
Usp12, Taok1, Plekha2, Miga1, Lmtk2, Cul7, Akap7, Zfp90, Tnrc6a, Thra, Rims4, Ly6g6d, Kxd1, Gprin3, Dennd1c, Rrn3, Rapgefl1, Hnrnpul1, Gatad2a, E2f4, Cpe, Ube2c, Samd4, Oasl1, Fbrs,
Exd2, Etfa, Taok3, Slc17a5, Lrrc47, Fam110a, Rhbdd2, Lhx6, Fam120a, Erlin2, Commd7, Zfp532, Zfp524, Vdac3, Mcph1, Fiz1, Fam151b, Ccdc126, Tmie, Pwwp2b, Prmt2, Nfkb1, Fnta, Als2cl, Vps16,
Pced1a, Pacsin3, Limk2, Arid3c, Rab5c, Cops3, Trdmt1, Ppwd1, Hspa12b, Gsk3a, Frs2, Fmnl3, Dhx58, Cenpk, Ramac, Pura, Ncoa7, Syt1, Poc5, Ing2, Csnk1d, Zbed3, Vps54, Thbs3, Sf3b6,
Rapgef1, Mtx1, Homer1, Atg4d, Adam11, Thyn1, Il10rb, Exosc4, Dstn, Acad8, Zfp28, Ttll3, Tbc1d23, Psd2, Ncoa2, Cmtm7, Chst12, Tpr, Tbc1d22a, Tacc1, Skil, Shpk, Phlpp2, Pgls, Odr4,
Ctns, Ascl5, Agpat1, Tmed8, Thrap3, Stx7, Sgms1, Samd15, Rnf19a, Plxna3, H1f9, Krtap10-27, Coq8b, Acaa2, Yars1, Smchd1, S100pbp, Nmnat2, Tmt1b, Med23, Ikbkg, Fam3a, Tbccd1, Tbc1d10b, Scarf2

Factor: Plagl1 (pleiomorphic adenoma gene-like 1)
